GO term: polyadenylation-dependent ncRNA catabolic process
Species: Candida albicans SC5314
Database: Gene Ontology annotations
Description: The chemical reactions and pathways resulting in the breakdown of a noncoding RNA (ncRNA) molecule, initiated by the enzymatic addition of a sequence of adenylyl residues (polyadenylation) at the 3' end the target ncRNA.
Identifier: GO:0043634
Parent terms: is a polyadenylation-dependent RNA catabolic process
Aspect: biological process
Evidence codes: IBA biological aspect of ancestor; IEA electronic annotation

Genes annotated directly (1):
- CAALFM_C105360CA (non-canonical poly(A) polymerase): acts upstream of or within, IEA | involved in, IBA
